Disease: epidermolytic hyperkeratosis 2B
Species: Danio rerio
Database: Alliance of Genome Resources disease annotations
Description: An epidermolytic hyperkeratosis that is characterized by generalized erythema, erosions, scaling, and easily breaking blisters that become less frequent later in life, while hyperkeratosis increases that has material basis in homozygous mutation in the KRT10 gene on chromosome 17q21.
Identifier: DOID:0061208
Synonyms: EHK2B; epidermolytic hyperkeratosis 2B, autosomal recessive
Parent terms: is a autosomal recessive disease; is a epidermolytic hyperkeratosis 2
Evidence codes: IEA electronic annotation

Associated genes (2):
- lmnl3 (lamin L3): implicated via orthology, IEA based on KRT10 (Hsa)
- krt18a.2 (keratin 18a, tandem duplicate 2): implicated via orthology, IEA based on KRT10 (Hsa)
